# leukotriene biosynthetic process

Organism: Canis lupus familiaris
Source: Gene Ontology annotations
Aspect: biological process
Evidence codes: IBA biological aspect of ancestor; IEA electronic annotation

The chemical reactions and pathways resulting in the formation of leukotriene, a pharmacologically active substance derived from a polyunsaturated fatty acid, such as arachidonic acid.

Genes annotated directly (2):
- MGST2 (microsomal glutathione S-transferase 2): involved in, IBA; IEA
- LTC4S (leukotriene C4 synthase): involved in, IBA; IEA

Genes annotated directly: involved in, IEA (5):
PRG3, LTA4H, ALOX5, ALOX5AP, MGST3

Identifier: GO:0019370
Synonyms: leukotriene anabolism; leukotriene biosynthesis; leukotriene formation; leukotriene synthesis
Parent terms: is a leukotriene metabolic process; is a icosanoid biosynthetic process
Child terms with annotated genes: leukotriene A4 biosynthetic process (1)
